# Lymphoma_Ballabio10_10genes_UpRegulated

Organism: Homo sapiens
Source: GeneSigDB
Tissue: Lymphoma
Study organism: Human
Platform: miRNA Array
Source paper: PMID 20448109, Table1a1

Table 1a. Ten most discriminatory up-regulated microRNAs differentially expressed (P < 0.05) between SzS (n = 21) and CD4+ controls (n = 6). Positive fold changes are up-regulated in SzS samples compared to controls. MicroRNAs also associated (P < 0.05) with B-cell lymphoma8 are indicated in bold

Genes (10):
- MIR518A1 (microRNA 518a-1)
- MIR200C (microRNA 200c)
- MIR152 (microRNA 152)
- MIR214 (microRNA 214)
- MIR7-1 (microRNA 7-1)
- MIR199A1 (microRNA 199a-1)
- MIR143 (microRNA 143)
- MIR145 (microRNA 145)
- MIR574 (microRNA 574)
- MIR98 (microRNA 98)
